Kinase: AKT2 (AKT serine/threonine kinase 2)
Species: Homo sapiens
Database: KEA3, STRING.bind library
Content: physical partners from STRING

Interacting proteins (39):
A1BG-AS1, AKT1, AKT3, APPL1, BIRC6, CASK, CDKN1A, DLG5, EGFR, GRID2IP, HSP90AA1, HSP90AB1, IGDCC3, LNX1, MAGI3, MTDH, PALLD, PATJ, PDPK1, PDZD2, PIK3CA, PIK3CB, PIK3CD, PIK3CG, PIK3R1,
PIK3R2, PIK3R3, PLEKHF2, PRKDC, RHBDL3, SGK3, SIRT1, SNAI1, THEM4, TRAP1, TRIB1, TRIB2, TRIB3, WDR26
